Organism: Xenopus laevis
Source: Gene Ontology annotations
Aspect: molecular function
Evidence codes: IEA electronic annotation; ISS sequence or structural similarity

Genes annotated directly (2):
- pycr3.L: enables, IEA; ISS
- pycr1.L: enables, IEA

GO term: pyrroline-5-carboxylate reductase activity
Catalysis of the reaction: L-proline + NADP+ = 1-pyrroline-5-carboxylate + NADPH + H+.
Identifier: GO:0004735
Parent terms: is a oxidoreductase activity, acting on the CH-NH group of donors, NAD or NADP as acceptor
